Transcription factor: CXXC4 (CXXC finger protein 4) (part 3 of 3)
Species: Homo sapiens
Database: TFLink, small- and large-scale evidence

Targets, continued:
TELO2, CENPS-CORT, PLOD1, ZNF33A, GNB1L, VIPAS39, TSPAN16, SPCS3, RBM39, RAVER1, PAQR9, SEC13, UBR7, MIOS, NASP, GOLT1B, ALKBH3, STRN3, AGBL3, FBXO48, HAX1, HGS, DNLZ, DHX9, COG2,
TMEM145, ANAPC5, ARID5B, C5orf34, GLMN, RCC1, SLC22A31, BTBD8, NDUFS5, TBC1D12, COPE, MED25, IRF3, FAM174C, MVK, TYMS, PTPN4, CDK9, KLC4, SRRD, EID1, BCKDK, ZNF543, FAAP24, LRP5L,
NEUROG3, FKBP14, RNF41, DMTF1, SPEN, ATP6V0A1, YTHDF3, TSLIG1, ANAPC7, UBE2C, NUP58, IFT80, MRRF, TMEM53, PTPN18, SOAT1, RPRD2, HROB, POGLUT3, FAM149B1, OSCP1, PDS5A, SIPA1, ZNF708, TTLL13,
TBC1D9, C10orf143, MIX23, RBAK, ACYP2, SIRT1, ATG16L2, NSUN5, SRRM3, INPP5F, RPIA, VDAC1, HPCAL4, VAV2, CLUH, IPO7, CACNA1A, EIF4ENIF1, GTPBP8, VAT1, ARB2A, ZNF101, ASTN2, NAMPT, TBX21,
GDE1, ZNF234, SKA2, PPP1R3E, LCMT1, CDK16, VCPKMT, ATG4A, PCLO, PALLD, CACNA2D4, XRCC2, POR, HMMR, FAM234B, HNRNPA0, ATPAF1, ZNF580, IFT57, CELF6, NTRK2, DNAJC14, ZSCAN16, TXNDC9, HBS1L,
ISLR2, SERBP1, POU3F3, RANGAP1, CARMIL3, MRPL27, LRP11, NDUFAF3, TRMT2B, GEMIN7, CCL25, MRPS16, PPP1CA, ACAA2, RAB3C, CACUL1, UBE2Q2, ZNF562, ENPP4, MRPL3, OXTR, RAB14, NFKBIZ, RABL2A, MED1,
ACOX3, BTK, ZNF597, DLX6, CMC4, PWP1, PAN2, VPS13B, CDC20B, TCF19, SLC25A1, YIPF5, FAAP20, PPM1L, SNRNP200, ADAMTS3, ATP5F1D, DDX56, RFX5, RIDA, SLC2A4, PPM1E, LSM8, AANAT, PNKD,
ISCA2, GAR1, DOC2A, HCCS, RNF38, DYNC1I2, NDUFB9, CD72, BCL2L13, TMEM151A, SCLT1, RBM17, MAPK6, PFDN5, RANBP2, NENF, TGIF2, RAB3IP, NAA38, CDC123, CCDC7, CEP135, LAMB1, DBP, P2RX6,
APH1A, SLC16A10, ALOXE3, RRM2B, CCL27, SNX6, SREBF2, BLOC1S5-TXNDC5, UBE2V2, MTOR, FKBP5, MPST, GPR176, GSC, HNRNPUL2, CCDC85B, LGMN, HMCN1, PLXDC2, SLFN5, KSR1, CIT, CXXC4, ZNF428, ADSS2,
UTP18, GSTM4, MANBA, CUL5, PFKFB3, RIC1, N4BP3, HBP1, MCTP1, METTL2B, ZNF821, CUX1, FZD9, IKBIP, APBB1, KPNA1, KPNA4, CTNNBL1, GFER, IMP3, IZUMO4, NXPE3, EPHA2, ZNRF3, DCBLD2,
SNRNP48, FAM171B, KSR2, TBCE, GTF2I, MAP4K1, EFNA4, YTHDC2, FAM3C, LSM5, BIN3, CORO6, USPL1, UBE2G1, CCSER1, CDHR3, CFAP99, STK35, HDAC11, WHR1, ZRANB3, RNF220, RLIM, RECQL, C6orf120,
CACNG2, ZNF205, ACER2, LRRC37B, ACVR1, HYPK, RPL7, TP53RK, DNAJC27, TRIAP1, LAMP1, CTU1, LNPEP, MYDGF, NSMF, GNPAT, CORO7-PAM16, C12orf60, NDRG3, TJAP1, SWSAP1, LRPPRC, KLRG2, NAE1, ZNF805,
AFAP1L1, CCDC186, CHFR, COX7C, GARS1, TMEM223, ZSCAN2, PUM2, SGSM2, DOLK, CDC25C, GPC5, PABIR3, YPEL5, GMIP, ATP6V1E2, ZNF566, DIMT1, ARL17A, CENPI, ZMAT5, VEZT, DHTKD1, LRRC8C, ZNHIT2,
AP2M1, PMP22, ZFYVE28, GNAQ, BARHL1, ZFP69, TNFAIP3, NDC1, VPS45, SLC39A11, MRPS31, SPSB2, ABHD2, DVL2, CDKN2D, ACTN4, EIF4E3, ANAPC16, DTNA, NME7, MRPL36, TAF1A, CAPNS1, SLC25A27, ZNF146,
ZNF721, CEP295, PLPP5, GPALPP1, NDUFB1, SERP2, DOP1A, CCT5, C6orf47, PDCD7, BLOC1S2, ICA1L, VMAC, CHKB-CPT1B, TMCC2, FOSB, STC2, ADAMTS15, CDH24, ZRANB2, KCNK12, ZCCHC8, NCBP2AS2, HSPH1, CENPP,
EPB41L3, SEMA3F, DPH1, CRIPAK, APEX2, DNAJC10, FLYWCH2, ZDHHC21, CCDC170, SPRYD7, ADAMTSL4, MRPS7, C2CD5, POPDC3, OSGIN2, RPGRIP1L, CEP131, DHX29, TESMIN, SPDL1, KHDC4, PLK1, ZMIZ2, MED23, CDC6,
NOP9, RBM6, SUCLG2, EOGT, MINPP1, ZNF627, KLHL32, EXOC6B, TMEM126A, PAPSS2, TRIOBP, AHCYL1, UBE2I, NUDT8, SAMD3, SPRING, C4orf33, CDNF, YBX2, SMAD6, KPTN, RNF8, IGFBP7, RNASEH2A, MAST1,
ARMC5, GPATCH2, NAPB, ZNF268, SOX13, GCLM, REL, PKD2L2, EBAG9, STX8, LRRC8B, PRPF40B, B9D2, HM13, PRMT6, NUDT4, CRACD, CDK5, SLC10A7, SLC35B3, ATF7-NPFF, COMMD2, ITFG2, CNPY2, SLC25A22,
RBSN, KCTD14, ENO3, SLC20A1, CPEB2, AAAS, NFIX, RBFA, MOB3A, SPMIP4, TRMT112, ZNF304, ERP44, CREBBP, CDC45, DNAAF10, CCS, TMEM256, PSME1, ZC3H3, WNK2, SLIT1, TMEM51, RPL29, PRKAR1A,
DCUN1D5, DNAJA2, ARHGEF26, UBE4A, ZNF215, CDH15, SPTLC1, DUSP12, CNKSR3, ZNF862, NOL6, ATP1A1, MACROH2A1, EVC2, ITGA8, PGBD4, MINK1, U2AF1L4, UBQLN1, NKPD1, TRIM7, DMAP1, PTGR2, FGFBP3, TICAM2,
JAG2, GMEB1, SPOPL, CHST7, CDKN2C, GLE1, SLC39A1, ABCB10, NUP50, RMI2, UFSP1, XAB2, UBE2S, PEX7, PELI1, PPFIA1, TXNDC11, NCOA4, ZNF432, KANSL3, DRC5, PYGB, CTSC, UQCC4, DIPK1B,
DPM1, NLK, MRPL57, ZBED5, CELSR2, CEP112, MAP3K7, NATD1, CSTF1, ZNF799, TBL1XR1, MKX, CTC1, SLC37A3, POLR1E, SH3YL1, ATG10, CATSPERE, FBXL9P, EEA1, TXLNA, RAB7A, NRIP1, PAK4, UBE3A,
KIAA1671, BRWD3, MEF2B, HDAC5, ACTR10, PNMA1, HEYL, ZSWIM2, ITK, CABCOCO1, TIRAP, PTCD1, PHF6, FOS, VBP1, FAM221B, SPIN4, RND2, ZNF175, BLOC1S1, BRCC3, SNAPC2, ENTR1, NOP58, INTS1,
RFX3, FUZ, SMYD4, WDR38, FAXC, RNF4, RNF130, ECHDC1, TMEM205, SPG21, RUBCN, KMT5C, DDX55, C3orf18, NAA30, SF3A2, OXA1L, TEX14, CTTNBP2NL, NARF, RPL3L, PELI2, RAB32, FKBP10, RELN,
ZNF335, SPEF2, ZNF420, DAXX, TNNC1, PBX3, ZNF485, CAPN14, NDUFA11, MNMIP1, CLASRP, RBM33, SLC25A20, XRN1, MCRIP2, EIF5B, PIP4K2B, ERCC5, CAPRIN2, ROR2, UBQLN2, FAM76A, PRRG2, TTLL1, CMTM8,
BLMH, ENKUR, FKBP1A, NKX3-2, TCTN2, H1-2, DDX59, EIF4A3, LDB1, RNPS1, TROAP, CEP120, WTIP, XRCC6, PJVK, ZDHHC17, CA8, NT5M, SELENOO, ZNF318, BEND6, TMEM25, JMJD1C, METTL1, ZMYM6,
RFK, HMBOX1, ELOVL1, CBX5, NICN1, EZH2, CLTC, RHBDF1, TMEM97, LDLRAP1, SFT2D2, PEAK1, UBE2M, MYCN, PEX2, METTL9, UEVLD, PNPLA7, NYAP1, C11orf91, DNPEP, TRIM35, IPMK, DOP1B, CENPW,
RAB8A, ADAT1, PSMD9, TOR1B, LSM4, CTBS, C8G, COPG2, DNAJC22, ARHGAP22, GNG3, NECAP1, USP20, SIX5, PIGY, CUTA, RPL31, LETMD1, ROBO1, EPHA6, RASL11B, NELFA, MEX3A, NCAM1, BCDIN3D,
MPHOSPH9, HNF4G, SRSF4, EFNB1, NIPSNAP3B, WAC, TPST1, TMED3, SPDYC, VPS54, PXK, TBP, SMARCAL1, HAUS2, SLC25A6, HGH1, MED20, MPHOSPH10, NME3, SH3PXD2B, POGLUT1, CALCOCO1, SC5D, ATP5MF, CCDC66,
TMEM63A, TSGA10, GRK5, ATF6, RIBC1, CLMB, TEAD2, RPL22, LRRC24, ARL13B, HERPUD2, FBH1, ZMYND19, CCDC97, GDAP1, DSEL, PNPLA8, PALS1, UXT, GPHRA, TFAP2C, OBI1, OFD1, VWA3B, CYB5R4,
ALS2, SUN2, UTP25, ABTB2, AGPAT1, HAUS5, UBA2, POLR2H, MFSD2A, TIMM29, CIZ1, SNX21, EPG5, FIBCD1, SSH1, IFT56, PAFAH1B1, ZNF74, PRELID3B, MAP2K3, CFAP43, TEX10, MAPRE2, DNAJC1, FOXA1,
TRAF3, TMEM150A, ACTMAP, WARS2, SEC22A, KDM2B, KIF5A, DIDO1, TENT4B, RRP12, FBXO25, NEUROG2, PEX5, DDX42, GMPR, FOXP4, IGBP1, FDX2, LSM10, USF1, METTL25B, KIF15, SPRY1, EML2, HNRNPC,
NET1, PPIF, ATP5PO, RNF26, ZC3H12A, CORO2A, RLIG1, DAO, ZFYVE19, GFOD2, TIFA, IQCH, OBSCN-AS1, BIVM-ERCC5, AP1S2, TREX2, FAM182B, TSEN15, BDP1, QSER1, DPF3, ITSN2, PABIR1, CRLS1, ST6GALNAC3,
AGPS, METTL23, SNX17, TSPAN14, PQBP1, POM121L2, RPS24, SLC18B1, PREX1, CSAD, MTFP1, NDUFB5, SH3KBP1, CYP4V2, HLA-DMA, CCNDBP1, NKX6-1, ZNF653, PCDH8, MED19, RPS17, FAM216A, DYNC1LI1, IBTK, TSN,
ZC3H10, CBFB, URI1, SZT2, SENP1, KANSL1, CABIN1, PRUNE1, BLOC1S3, NIPBL, PANK3, GLIPR2, TMEM67, ERO1A, PPM1D, PPP2R1A, UBTF, NKX3-1, NAP1L3, CENPQ, DIABLO, HADH, KCTD21, ALDH1A3, B3GAT3,
ZCCHC9, SNRPD3, SCAMP5, RPL14, NFYA, TMEM243, MICAL3, TMEM183A, LOC730098, OSBP, CTSD, SLC7A6, SYNM, OIP5, SSH3, MB21D2, HECTD3, EXOC3, FAM131A, PTGES3, TRMT5, POLR3B, SLC4A11, HINT3, TRA2A,
ZBTB7B, TMEM128, UBA52, METTL8, RPF2, PPP2R3C, INTS13, BCAR3, POLD3, RSF1, EMP2, PPFIA4, CDC16, PBK, VPS4A, CEP250, UBE2F-SCLY, MPP1, HK2, AGTPBP1, HSPA6, CYBC1, EIF3L, ACSF2, SEC31A,
AP3M2, FOXD3, BCAP31, EFCAB14, MED31, FBXO11, DYNLT3, LMLN, NUP93, PEX13, PIF1, SBDS, ATP6V0E1, STEAP3, ALG9, ZCWPW2, RDH13, NOC4L, RPL36A, SLC39A10, DDX3X, SGK1, TRAF2, LARS1, CSTF3,
PABPC4L, EIF2B1, LCA5L, FLNA, ZNF593, TTC39A, TBC1D2B, DNM1L, ZNF394, OTOP2, COL6A2, ARHGAP19, COQ7, SOWAHC, ANKRD33B, PPP1R13B, CSNK1E, DENND1A, GNA13, CHD9, CFAP70, ACIN1, MTERF1, C8orf34, ACTRT3,
LSM7, PRTG, FAHD2A, RNF216, PPOX, HMGA1, TMEM254, DKK1, YY1, TMEM41A, ZNF275, FBXO7, EME2, CETN3, HAND2, HOXA1, TEX2, FUCA2, GANC, TBC1D25, WBP1, DIRAS2, GPBP1, MT1X, BNIP3,
KRCC1, KCTD15, LYN, PKDCC, ARMH4, ZNF646, NCOA5, DCAF15, OGT, WDR87, PPP1R7, FBXO15, FAM117B, MARS2, NANOS1, MRPL54, GOPC, RABGAP1L, CENPS, RRP1B, CUEDC2, ANKRD13B, GGH, CD320, EPHB1,
UVSSA, GPBP1L1, WDSUB1, KREMEN2, SYNGR4, ACTG1, UCHL5, TXNDC17, ZDHHC13, LZTR1, MTRF1L, VPS13A, ZYG11B, TEPSIN, CASTOR3P, GNPTG, SLC25A25, SHC1, GLUL, KMT2C, POP7, GABARAPL2, TSC22D3, INO80B-WBP1, C2orf81,
NAT9, AQP11, CCNT1, CDK6, PGM2, TICRR, EPN1, LCOR, TTLL6, HSF2, SEMA6A, PABPC1L, CD19, DHX35, PSMD8, GGCT, SLC27A6, CAD, PCCB, NFU1, C7orf25, ETFB, SND1, TUBB2B, FGF18,
COX19, ATIC, CCDC134, PCBP2, PKP4, KCNC3, DKC1, RASD2, TGIF1, DNTTIP1, TIMMDC1, PRR5, COMMD5, CSPG5, PRTFDC1, CORO1C, RFC5, IFT20, ZNF333, HSPA4, CDKL2, JUND, EPHX4, CDCA5, SAMD4B,
PFN2, BAZ1B, TASOR2, CNNM3, UROD, SNX32, GORAB, RPF1, FOXL1, LANCL1, EXOSC8, MRPS9, CBR4, PER2, MBD5, HOOK1, PLEKHM3, SQSTM1, APTX, SRCIN1, RPL3, LRRC74B, LRRC34, SLC49A4, COMMD3,
PITPNB, ABHD3, SH2D6, PIGT, TENT5C, WDR44, CYC1, MARCKSL1, GATD1, RCCD1, MRPL16, PRELID2, MMADHC, SUPT20H, ATAT1, RFC4, FCHO2, PLIN2, TSPAN3, VPS26B, DLGAP5, EIF4E1B, EIF6, CNR1, CAMTA2,
PROSER2, RTL8B, SNRPD1, RREB1, FARP2, GATA4, MED13, GALNT10, C1orf74, MAPK8, RIMS3, NMT2, WDR47, GEM, HSCB, CTNNB1, PRIMPOL, LMAN2, CALD1, CITED4, GOLGA7, CRYM, SH3RF3, ARL2BP, EXOC3L1,
PSRC1, SNRPG, COA3, G3BP2, ARID2, SLC43A1, BCL6B, NPR1, LHPP, ACADVL, FLVCR1, ADPGK, COL4A6, SYNE1, NMT1, ALDH6A1, PDK3, ARL5A, CYP1A1, MCEE, MED6, FLVCR2, ETV6, ADAM9, NIT1,
TPH2, ST6GALNAC4, PRRC2A, MAML1, PSMG4, PDE6D, SMPD2, UROS, ARL2, NUTF2, CCDC191, CCNB1, ARHGAP24, SMIM10L2A, TMLHE, CDKL5, SLC8A2, INSR, MTHFR, RHOG, NUP133, MSL3, PLAUR, YIPF2, LRRC56,
NDFIP2, SULT2B1, TIMCC, JDP2, KDM4C, AP1B1, ITPRIPL2, BSN, XRN2, ZMYND15, FNDC3B, NUDT9, ZNF226, RPS29, RADIL, SDF4, DPP8, OCEL1, CDK2AP2, URB2, TTPAL, TLE6, PAK2, TK1, GGPS1,
CYB5A, METTL3, CAPZA2, SACM1L, ACSL3, TMBIM6, KAT7, CDK2, MAPK10, ZNF76, AIRIM, RABEP2, KIF13A, CNTROB, CYB5B, TYSND1, GNB2, PCIF1, ZNF423, EFR3B, CBX3, SUMF2, PROCA1, SPAG9, VDAC2,
CYP2U1, HSD11B2, NUP54, RNF150, TPCN2, ZNF284, GTF2A1, MAGOHB, FAM133A, MAP3K9, THBS4, RNF185, ERO1B, CCDC82, CRAMP1, ANKRD13C, KIF21A, ALKBH7, SLC36A1, CNST, ATRNL1, HPS6, BTG2, PPAT, SFXN1,
NEK1, HMGN3, CDC27, EVL, VKORC1L1, KMT2D, TNS1, HOXB8, MRPL10, HRAS, RHOT1, SULT6B1, ALG10, SLC35E4, PHLPP1, SNX5, SLC27A4, HELB, KCNH2, TMEM179, HAUS6, CASTOR1, DCLRE1C, ZNF77, CCBE1,
MAD2L2, TMEM232, DHX30, GRAMD1C, MARK4, H2BC21, GPR27, H2AC4, RPL35, TM9SF1, ZNF445, KLHL23, ZNF516, RPL10, PRPF39, TMEM179B, MAFA, CENPE, ABCE1, TOR3A, HSD17B12, XK, RBMXL1, SUSD4, FILIP1L,
EHD4, KDSR, LAMTOR5, TARBP2, CFAP221, PSMC6, SPAG7, TTC23L, CYB561A3, GFPT2, ZNF322, SLC4A7, CHD8, NIBAN3, AEN, GFRA3, ATG7, CEP152, RAB34, SEC61A2, USP3, KITLG, XPO1, FRMD8, OXSR1,
NR2C1, CLDN6, RBBP4, RTL8C, TENT5A, DPH6, BTBD10, CLIC1, VPS29, SLC30A6, ELFN2, ZNF473, EXOC4, GYS1, ATP5F1E, TOMM20L, RAB4A, NUDT3, TMCC1, CAPS2, SACK1D, DBF4, NICOL1, ODAD3, CHCHD2,
UBA6, SPRED2, SGPL1, NR4A2, FPGT, ZNF214, C3orf38, HTT, CFAP53, PAOX, ZCCHC24, FRS3, DDN, CORO7, SKA3, MOB4, POLD4, TIMP3, ZNF644, SIRAL1, RPL36A-HNRNPH2, WDR45B, MGAT4B, HS3ST3B1, TMEM169,
MICU2, ERCC6L2, GNAT2, MEIS2, AJM1, DBT, RPS10-NUDT3, HIRIP3, ENDOD1, ACBD3, TM9SF3, CTR9, MSH5, ZFYVE27, CC2D1B, IQCE, NEK9, HJV, TIGD4, U2AF2, TOB2, FBXL20, RSPH1, AP1AR, ZNF350,
RAPGEF2, EXD1, ATP5PD, COMMD1, KBTBD4, PACSIN2, TRPC1, SATL1, TSC22D4, DPCD, BZW2, MDH1, ZNF8, TRMT10B, TCEA2, DOLPP1, NRXN2, AP3D1, H2BC12, ATG13, PEDS1, MYO9B, ABCC10, MRNIP, MARCHF7,
PPM1K, WWC2, GRID1, EMC6, NDUFAF4, LUC7L, CCND3, FAM24B, SEC11C, LZIC, VRK3, ENOSF1, CCDC32, INPPL1, DTD1, ASAP1, MROH1, TEAD1, SHARPIN, FIMP1, CMSS1, CYTH2, AFF1, SNRNP40, CCDC184,
ASIC1, NUP42, TMEM94, TRIP6, FEM1A, AK6, CASP2, UBB, DENND4C, ZNF45, FTCD, NCAPD3, BCL2L2, BRME1, SURF2, TRAP1, RNF170, HOXB9, RBM20, ODAD1, PCMTD1, TEX38, PURB, ZNF165, WDR45,
H1-0, C16orf86, CANT1, ARID1B, MSH6, CLDN16, AAMP, CXorf38, MINAR1, TMEM178B, ENPP1, GPHN, YBEY, WDR76, GSX1, BLVRB, ATG5, LRRC8A, ANO6, ARID3B, KCNN3, RNF20, RAD51AP1, RPL12, RAB40C,
PPP3CA, STK40, MAP1S, MCM9, BOD1, HAPSTR1, ZBTB48, CPS1, TGOLN2, SQLE, GSPT1, PITPNC1, KIAA0825, FOXM1, ZNF710, SEMA3D, PYGL, MAPK3, NFIL3, TMEM14A, TAF1D, PRIM1, MIGA2, SPTB, TSC2,
RPL19, RPL10A, WRAP73, CYB5R5, CCDC85C, DAPK1, PCDH9, RABGEF1, SMIM14, BTF3L4, ARCN1, HNRNPD, ATP6V1B2, BUB3, POLR3E, BUD31, YWHAH, EXO1, NCOA6, MAT2A, MTMR14, STK10, HNRNPA2B1, ZFP69B, PTMS,
CEP44, SLC41A3, KCNJ12, RHOT2, SUCLA2, RUFY2, FBXO45, UFC1, STRN, AGFG1, TCTA, CNBP, BCKDHB, HLTF, CENPN, BSG, CCDC87, SPATA17, GPR37, ZNF774, YARS2, TMEM106B, SETDB2, APBA3, RBM43,
CHMP4B, BTG1, MYL11, CCDC148, RAB1A, CALM2, IL23A, ADAP2, NR2C2, PIR, TRMO, LUC7L2, CFL2, RHOB, TPMT, RPL13A, TMEM45A, NUSAP1, MRPS35, DAZAP1, WSB1, CCHCR1, PHTF1, SESTD1, KTI12,
TUSC2, SCO1, IFT74, ALAS1, ANKHD1, TNPO1, GCAT, PIK3C2B, TADA3, TFG, S1PR2, DDX51, ZBTB25, ZNF274, RNF114, BCAS2, CLIP4, NOSIP, CREBZF, TPST2, HOMER1, IKBKB, LEMD3, PRH1, SLC35F5,
ARAF, LMBRD2, MAGOH, ENTPD7, PTGFRN, TP53BP1, ONECUT2, COPG1, DXO, PRICKLE3, KANTR, CDKN1B, MIA2, MTTP, RSBN1L, CARHSP1, SPAG16, ADGRF3, AMIGO1, GALNT18, TUBA1B, TYW5, PPIP5K2, PKIA, ID4,
GBA1, SNIP1, NAIF1, PPP4R2, NIPSNAP2, EXOC1, LRRC20, SOX6, XYLB, ANKRD54, CPAMD8, MFSD11, THOP1, UNC80, CNIH2, ALG11, NUMBL, ZNF780A, RPS3, CLK3, ZNRF1, HSPE1-MOB4, SYVN1, SLC31A2, MED18,
ZSWIM4, STMN3, TLR5, LEPROT, SLC2A6, DEK, JADE2, SYDE2, EXOSC10, MAP3K4, SLC25A35, TMEM147, HIRA, LEMD1, ZFHX4, KCNB1, FBXO24, DHDH, ZBTB34, MTSS1, C14orf132, ATAD2B, ADCK1, ARHGEF10, TECPR2,
TRAPPC4, TGS1, BMP6, MAPKAP1, TMEM14C, EGR4, TCAF1, MTG2, ICE2, MLXIPL, RGS9, KIF18B, CLSPN, KLHDC1, ZBTB8A, MRPS11, GPS1, PHF14, CDC73, MIR1915HG, ADH5, PTBP2, ULK1, LMTK3, TP53BP2,
SLC46A1, CREBRF, COPB1, SNX10, CITED2, MRS2, TAF4B, EFNA5, HSDL2, PNPLA6, FGD6, EPB41L4A, CCDC174, LMBR1L, ROMO1, H1-10, FAM110A, PAAT, PPP2R5D, TEC, UNK, SNRPB2, VASH1, MAMDC4, APAF1,
DNM3, REEP6, RNF7, BABAM2, BCS1L, KCNB2, UBXN4, DZANK1, ZNF891, FSD1L, PPP1R12C, RPL24, LRP2, PLXDC1, TSPAN5, TTC4, METTL2A, TMED8, ALDH5A1, ANKRD53, CNOT12, GNPDA2, CCDC28A, DHX38, SMYD2,
SRA1, UBE2W, UBL7, ID3, PGAM5, SAP30L, GPR63, HOXC4, MAP7D2, FCHSD2, RAB1B, MINDY2, VPS37C, NDUFAF1, GMDS, HMGCR, TLN2, SIAE, ATP5MC2, ROR1, CDIP1, HES1, POLRMT, GTF2H1, CCND1,
THOC7, NEURL1, EPB41L2, TRIM45, MORN3, MYC, MIS18A, TAF5, UPRT, CHCHD7, CBR3, PIK3CB, SLC35A4, DDX5, SNX9, CPNE2, ALKBH5, MLLT1, MINDY1, SRPRA, POLE2, ADAMTS5, FAM241B, GLB1, CCDC150,
FGGY, RPL36AL, USP49, IPO13, GFRA1, PI4KB, LRIG3, AGO1, CLU, CDK1, PLEKHA1, GATA3, MBOAT1, ZC3H11D, CACFD1, PUM3, NHP2, GINS3, ZNF654, PSME4, CHPF2, ELAC1, PTP4A2, TINF2, MSANTD4,
FZD4, NR4A3, SEMA7A, DDX49, DNAI1, TASOR, GAK, EXT1, PITHD1, ARPC5, MARCHF9, TEDC2, KLHDC3, VPS35L, MFSD12, ITPRIPL1, GSKIP, SGCB, PPP2R5C, NCBP2, SCAF8, AXIN1, ABCF2, SWI5, HOXA6,
ZNF391, MRPL17, OSER1, MRPL21, PRKCZ, RYK, NHSL3, CPED1, NOP2, ARHGEF18, IMMP1L, FADS2, NUP62, ETFRF1, FAM193A, SMUG1, TMED7, PCSK4, NDUFB2, RAB6B, CR1L, H2AZ2, KDM5B, PRKRA, ATP13A2,
SEZ6L2, THOC1, ZSCAN20, TBC1D31, CEP78, WDR6, HS6ST3, PAAF1, LOX, POLR3K, ZNF460, ACBD4, TSPAN11, TCEA1, POLB, HINT2, CLHC1, F3, OSCAR, EPAS1, PRPF6, USE1, IL5RA, SAMD11, PRPS2,
SRP14, SOS2, DOCK9, NDUFV2, KLF2, ACAD10, MRPL44, GINM1, SLCO4A1, CHAC1, KLF16, CD302, RRAS2, HNRNPM, BRD9, TBC1D30, NPM3, IMPACT, NDUFAF7, UBAP2, CYSTM1, SLC25A51, CDC42SE2, HDGFL2, HECA,
AOPEP, RLF, PSMA6, PRPF40A, PLEKHH1, DCAKD, RAB11FIP1, BBS7, STRADB, ZBED6, RAD1, MRPL53, MINDY3, NADSYN1, FIGNL1, RRBP1, COQ5, TUBGCP6, DMXL2, ZNF746, PPP1R16B, ACTN3, XRCC4, FOXJ3, E4F1,
UBE2K, GRIA2, PLCD3, ABHD17B, WDR70, C19orf73, SMIM19, ARL6IP6, RPUSD2, CCDC42, TMEM37, SCO2, MZT1, ASB6, PLAAT1, UNC5A, PDCD4, COPB2, TBCEL, TMOD1, EME1, SIM2, ELOVL7, MED29, SMAP2,
SLC66A3, AMFR, SH3BGRL2, PSMD3, ARID3A, THNSL1, SNAI2, CKAP5, QPCTL, LRRC37A3, PRPF19, ADAMTSL5, ORC5, E2F3, ANXA11, SLC5A6, CASP7, RSPH3, SEPTIN1, USP31, PELP1, RPS26, PHB1, PLSCR4, SRSF2,
FHL1, MCF2L2, RAB5C, CAND2, GPAM, WDR54, DENND5A, TNFRSF10B, TEX30, UBE2T, HEMK2, ADAMTS20, CDK11A, TMF1, STYX, TRPC3, SLX4IP, TLL1, KLRG1, DDX10, TMED5, HP1BP3, AVPI1, PRR29, MTO1,
SERTAD3, TRIM62, TTC38, DCTN5, SUB1, PRDX6, CTH, EEF1AKMT1, MYCL, CARD8, RBM12B, DNTTIP2, TEAD4, ZNF134, SEPTIN9, SH3GL2, SYS1-DBNDD2, TBR1, EPS15L1, SLC38A1, WIPI2, SLC38A9, ARG2, ERBIN, MAD2L1,
SMARCC2, GABRQ, STX12, KIF4A, PRMT7, FUBP3, CDC14B, EML4, UQCC5, MITF, DMRT3, RANGRF, FBXO30, RPL32, THAP7, ALG14, PEX11A, UBE2A, ANO3, ZNF839, CRAT, HDAC9, COA8, TRA2B, WDR33,
DDIT4, RIPPLY2, ZDBF2, TGFB1, PLCL1, RDH11, EBF3, SLC30A1, MCUR1, RASSF1, GAS2L1, GSTA4, DDX6, KDM6A, CPSF7, DNAJB4, ERAL1, GTSE1, THUMPD2, GSTCD, RABEP1, DUSP1, IL17RD, CLTB, ENOX2,
SAR1A, STK11, ASPH, SLC29A3, SLC7A1, MORN1, UQCRH, IL12A, KHSRP, CHMP4C, EHBP1, SAXO2, ERP29, DISC1, ASRGL1, MOCOS, UBTD2, METTL26, NGLY1, TBPL1, LIMD1, OSBPL8, PRR13, EFR3A, CUTC,
OGDH, ITGA4, EXOG, MMS22L, ELL, HDAC4, IDNK, AK2, ZDHHC1, TNPO3, ANKHD1-EIF4EBP3, PPIL6, RPL27A, PROK2, FNIP1, SLC12A5, ENOX1, FRG1, CCDC40, BTBD1, RIMKLA, ANKRD35, CHDH, RIMS1, DLX1,
PPA2, TOMM70, USP1, EDC4, CRYBA2, IMPDH1, CTNNBIP1, NCBP3, COA7, WNK3, ELP1, SMC3, ACTA2, TPM1, ZMPSTE24, EBPL, MARK1, USP28, DLX3, HOXA11, COIL, SERINC4, PADI2, CCNY, AXDND1,
NAGLU, RALB, EIF3G, MMP15, DNAH11, MAP3K12, ZNF407, INTS15, MCM5, EPS8, ZDHHC12, BNIP2, RASGRF2, TIMP1, CCDC77, ARRDC4, ACSL4, RAD23B, ZFP91-CNTF, LPIN2, PDE4A, DNM2, GGA1, CAMK2D, NT5C3B,
TSPYL1, MRPS30, SLC25A4, AFF4, SLC38A12, WNT3A, ZNF346, ASH2L, POGK, PGBD2, MECR, TCEANC, MED9, POLR3A, GOLPH3, DORIP1, TMEM177, SHFL, MSX1, HMX2, EFNA1, KNTC1, RPL23, MUC1, RP2,
TIMELESS, SLC22A5, RANBP10, UQCRB, LLGL1, ZNF696, KLHL18, USP43, SERGEF, CCDC12, CHPF, PTPRG, RANBP1, NUP210, EEF1E1-BLOC1S5, PRKG2, GPCPD1, JAKMIP1, PPP1R11, STPG1, PPP1R42, TMEM70, TSEN54, CRYBG1, P4HB,
MLF2, CCNG1, PHC3, TMEM120B, METTL22, MRPL37, TXNL4A, DPYSL2, ABHD15, BICD1, RPS12, TMEM132A, RAB2B, SLC66A2, ZNF296, DNAJC19, MPHOSPH6, SIRT6, ERAP1, SETD6, INO80B, FBXL18, ZNF524, TTLL11, ZNF536,
SIK2, GBA2, HIBCH, DNAAF1, UFD1, SLC16A13, SIN3A, NUMA1, DUSP2, ARL6, ANTXR1, MGA, REPS1, ATP5MC1, RNMT, DPY19L3, MGST3, WDR93, FUS, TTC8, KIF1C, BTBD6, NPAS2, PSMD1, CSRP2,
TBC1D8, RFX2, GPAT3, HNRNPK, SNRPF, PHACTR4, PHAX, ELF2, ABRACL, FGFR1OP2, RYBP, TTC12, PROS1, CENPB, YAE1, SYS1, BAG4, TP73, NUP155, PCNX3, STRADA, SH3GLB1, BOP1, IREB2, CLK2,
THTPA, MYLIP, RBM11, MIR9-1HG, TBC1D20, CASP9, PAFAH1B2, IFFO2, FKTN, SEC24A, VCPIP1, ABITRAM, LRRC57, ESRRA, PXDC1, ABCA5, STXBP5, RASD1, SETBP1, FYN, RIPK2, ZXDC, TDRD7, VPS11, MAP3K5,
PTPRA, GOLGA1, ACD, PMAIP1, USP7, EML3, MPND, NUP98, SNX25, DHDDS, ANKIB1, ATOSB, EID2B, PSMA1, CABLES1, PNN, HDAC10, CDS2, URGCP, PAPSS1, ZNF281, MPP2, SHISA2, C20orf96, SCAMP3,
MRPL18, SEMA4G, DPP9, CLCN3, IDE, AP3S1, ARHGEF11, DNAAF6, ZMYM3, RSRC1, RABGGTB, CEP95, SARS2, STXBP5L, MTFR1L, CFL1, TMEM216, ELOVL4, CCDC106, SYTL2, CARMIL1, RB1, INCENP, DIAPH3, COMMD9,
DSE, CBLB, RNF151, C1GALT1C1, POU2F1, PRADC1, ZFP14, CHMP6, WDR5B, NOP14, PNMT, APLN, RBMS3, DNAJC4, ZNF638, HSP90AA1, FOXO3, ADD3, LRRIQ3, DESI2, ABRAXAS1, ATF4, LAP3, FZD5, MIS18BP1,
APBB3, RPRD1A, MAOA, TYMP, DBR1, MAN1C1, NDUFA13, TEFM, ATOX1, UBAC2, MTNAP1, ZMYM1, HMCES, CDK19, EMC1, CRYL1, TXLNG, PPME1, ZKSCAN8, TAOK1, ESF1, ENTPD6, TBC1D5, ZNF189, SLC12A2,
H2BC17, HOXA10, CCND2, PBRM1, GALNT13, COL4A4, NUMB, HILPDA, RPP30, FUT8, LAMA3, ASL, SHLD3, RAB5A, ZFYVE9, FAM43A, NEK10, IGFLR1, USP33, ALYREF, SBK1, YIPF6, RNF149, GNPDA1, LAMP2,
SESN3, BBS1, TVP23B, MYO19, RAB4B, CCDC90B, NFE2L1, CILK1, TFB2M, TUT1, TMEM200B, NUDT17, GET4, ARHGAP4, PGD, GLCE, ANKRD40, UBALD2, UNKL, TPRA1, SAFB2, RASGEF1B, PRKAB1, PI4K2A, ZNF317,
SMG7, TTLL4, MOB3B, RPN1, FAM234A, NR2C2AP, ZFP1, TMCO6, RPL27, YBX1, TBX18, SOS1, ZNF396, HERC1, MYG1, SAE1, SNTB2, RPL18A, GTPBP4, HAGH, TLNRD1, MARK3, ZNF570, GDF11, NUP85,
CIB2, SLC38A6, PRICKLE4, BTRC, E2F2, MTHFD2, FKBP3, SCN4B, ANP32A, PRPF18, CD83, PKN3, PLLP, GEMIN5, TNFRSF21, ASNS, SLC38A10, HINT1, RPS6, CDC42SE1, ZNF331, MTMR4, ATP6AP1, YY1AP1, RFC3,
FOXQ1, CENPT, ATXN3, FAM20C, ABCB6, TCHP, CKB, GNAI3, FAM219B, HARS2, OBSL1, ASPHD2, RPL34, MTARC1, YES1, WHAMM, SLC30A5, NUDT16, DRG2, LBX1, ZNHIT3, NOP10, CNPY3, RTEL1, MAPRE1,
EGFL7, PHAF1, CCT6A, TOMM7, TMEM245, ZNF628, MAP2K1, EXOSC3, CAPZB, STK3, ELAVL1, ZNF451, HNRNPF, TSPAN4, CHCHD5, ME1, RANBP3, PTTG1, P2RX4, CCN1, STX6, CDV3, ATG12, FBXO28, RPS6KC1,
HYKK, NIPSNAP3A, FAM168B, TSTD2, INPP4A, ARHGAP12, ENAH, SH2B1, TSPAN7, SLC25A5, MTHFD1L, ALKBH1, INSIG1, CAMKK1, PDXK, CDC42BPA, VASH2, NKAIN1, PRRT3, NDUFAF8, TMEM238, SPACA9, SPPL2A, ADGRL1, USP53,
AK7, PTDSS2, MRTFA, PIGK, SZRD1, RICTOR, TRIM27, PTK2B, TCF25, IL17RA, XRCC5, EPHA5, SOX21, MXD4, GARIN5A, AMOT, C22orf39, DCUN1D3, SEC62, METAP1D, BAG3, SYT2, SEC16A, LEPROTL1, ILK,
EEF1AKMT3, ITGB3, SLC6A6, PDCL3, MBD6, NEURL2, SMARCC1, SLIT2, CYLD, IFT81, ANG, FAM53A, VAMP1, ANKRD20A8P, ETV3, LONRF3, PCK2, ZNF761, HSDL1, PSCA, DICER1, IFT25, TSR3, CCNL1, XIAP,
PDLIM3, GLI3, ARIH2, IGSF11, CEP192, GEN1, ZNF827, DTNBP1, FANCI, ZNF280D, COG7, GRB2, NDUFS8, SMARCA5, CNGA1, LRRC75B, FASTKD1, MTX1, SDF2L1, CZIB, PLOD2, SNRPA, ANKRD13C-DT, FUBP1, USP2,
DNM1, SMARCD2, HERC5, NUDT4B, CCAR1, DRC4, ZNF670, VPS50, TWF2, LRRIQ1, TRPC4AP, RALGAPA2, DISP2, NSUN3, RPUSD4, DNAAF8, YAP1, RPL21, SRRT, GRK3, RNF115, MRPS34, SUV39H2, ZNF436, AIG1,
EXD3, USP42, MAPKBP1, NKX2-2, C15orf40, SFSWAP, ERI3, USH1G, LRRC58, SNX27, ERGIC2, RNF215, GTPBP1, ATAD5, KATNB1, MFN2, STUB1, PCYT1A, PSMD6, CCDC78, ZNF227, SPAG1, NXF1, SANBR, CD99L2,
ZNF688, NAF1, CHN2, SAP30BP, TRPM7, LARGE1, RPL22L1, DFFB, ATE1, ARFGAP3, WDR17, NEXN, SUPT5H, VGF, LSM3, ETHE1, UTP23, PIPOX, SNX13, PPP1R3G, IVD, DUSP11, PLIN3, LPXN, DNAH14,
KCNA3, CSTF2T, BRD3, PCID2, TSNAX-DISC1, SOCS2, PIK3IP1, LRFN5, ZNF672, EBF1, COG3, TTF1, PRKCE, ATP5F1A, ENY2, PTTG1IP, MRPL34, STOM, NRBP1, DESI1, TGFB2, LUC7L3, GPLD1, VASP, TFCP2,
VCF2, METTL4, FAIM, ROGDI, KMT2B, ELAVL3, AFG1L, KDM3A, ZC2HC1A, LEF1, APPL1, IFI27L1, EXT2, MTMR2, NUP205, ZNF181, PDXP, ADAMTSL3, CSTPP1, PIGC, RNF169, NR3C2, ZNF789, ATPAF2, IL1RAP,
BRSK1, COA4, MAFK, TMEM267, MTDH, IFT140, CACHD1, CNTFR, KLHL20, ELOF1, SKP2, CENPF, SLC39A13, ANKFY1, ZSWIM8, MAP3K10, KREMEN1, RBM5, FANCC, PRKAA1, RTRAF, GOSR2, BMP8B, RPL6, AUH,
EIF4EBP2, GPKOW, ANKUB1, POLK, BIRC6, HEATR1, INO80, SP8, STRAP, H3C1, PTOV1, FMC1, MZF1, STK38L, ZSCAN30, RUNX3, NDUFS6, KLF13, DNAJB5, OGFRL1, RAG1, WAS, CAMK4, RAB9A, EFTUD2,
SIPA1L1, SLC25A30, STYXL1, NR6A1, GUSB, CARS1, GOT2, MIGA1, NPLOC4, PKMYT1, TYK2, NLN, PGP, PPP4R3A, THEM4, ZNF749, WDR7, RPS15, GNG12, TGDS, MARCKS, HLCS, FBXO22, GRINA, EPB41L5,
NINL, MIEF2, CHN1, RAC3, SRSF8, MRPS21, SPACA5, PIK3R2, H6PD, HDAC8, CEP290, DDX27, CNOT4, TRMT13, HDHD2, SOBP, ARMC7, TTC33, AP1G1, RASSF4, TAF1B, AKAP8, ZKSCAN5, TMEM138, BTD,
DENND2C, SCAF11, LYRM2, UBE2G2, OAZ1, MORC3, JMY, CBL, XYLT2, PTPN6, MCRIP1, XPNPEP3, MMP24OS, PTPN12, AGPAT2, COPS5, SNX7, RBKS, KRAS, EEIG1, MYL5, VSIR, MEGF10, GOSR1, SSR1,
MED15, HDGF, ACADSB, ZNF791, KIF20B, KATNIP, BAMBI, CWC15, GET3, CD2AP, SELENOH, ADAM15, ZCCHC7, BMPR1A, MBNL1, CYP39A1, H2BC26, TPCN1, SNRK, NEDD1, FSIP1, ENTPD5, UCKL1, SAXO5, CCDC175,
PYGO1, GABPA, CSTB, EFHD2, CYSRT1, OST4, EIF3D, PMEPA1, CHCHD1, MTRES1, CNGA4, MTF1, LRP6, B4GALT6, NFKBIL1, AKT1S1, DNAJC3, ANAPC10, TRIM28, ZNF792, CNEP1R1, C19orf38, LRRC8D, WDR91, AUTS2,
CCNE1, SLC37A2, SYK, ZNF775, AUP1, UBE2D2, TRIO, CHMP5, ZFPM2, DUS3L, DDIAS, MAPK8IP2, ZNF527, PLEKHG4, PCSK7, PDCD11, RPL35A, SNRPD2, POLI, PTPN3, PLA2G4B, SETD1A, CACNA1S, GPC1, TRIM32,
PIGH, PGK1, TNRC18, BABAM1, ACADS, EPHX1, HMG20B, PSAP, AAMDC, TMEM208, STXBP4, IFT122, IKZF5, FNDC3A, SFXN4, TIMM8B, TOMM6, F8, TLCD5, C9orf78, CPSF4, SH3GL3, ASH1L, COL5A1, CDH23,
CDH22, MCRS1, PMVK, MKKS, TM2D1, NDUFC2, RSRP1, BTBD7, PROSER3, NBL1, ALKBH6, FBXL17, EXOSC7, RAB11A, KIF18A, ARFIP1, DCAF11, COL27A1, CLN3, FADD, UBE3D, MCOLN3, EML5, BMP7, TWSG1,
MTIF3, PPP1R13L, WWP2, PCSK6, POLR2J3, TRAPPC1, ZNF92, ITGA3, PRC1, RPUSD1, LIPT1, CREBL2, GIPC2, METAP2, KAT8, BPGM, BRCA1, PHPT1, PIMREG, SPTLC2, IDH2, IRS4, PPP1R12A, DDOST, FAM174A,
PPEF1, NUDT6, ELL2, RNF113A, AFG3L2, DNAJC2, ZNF202, PIP5K1A, HNRNPU, PSME3IP1, PHKB, EIF5A2, ZC3H18, EID2, APOO, LRRC23, SRGAP1, SPOUT1, HSPB6, HPS1, OGDHL, RRAS, HCFC1, SPATA2L, SERPINE2,
CSNK1G2, DAD1, OGG1, RWDD2A, CD46, MAPK11, METTL21A, PSMA3, SSR3, SPIN3, MLXIP, TOR1AIP2, PPP1R14B, PNRC2, TMED9, TPD52, H2AC20, ZSWIM6, MED10, TET1, NOB1, ALDOA, PTEN, PPP1R12B, KIF3A,
POLE3, SMPD4, SPRYD4, ID2, ATF7, SGMS1, ARFGEF1, ATXN7L2, ZNF557, CDK5RAP2, BICRA, GNB4, ZFP2, KLF3, JKAMP, ITCH, ZNF444, DERPC, PDZD11, RPS10, COX14, B3GALT6, RPS18, VPS37B, NLGN1,
VWA8, LPCAT4, RFLNA, TATDN1, KIF7, ORC1, ACP6
